BATF3 (basic leucine zipper ATF-like transcription factor 3)
Homo sapiens, TransmiR v3, ChIP-seq

Level 1: binding at a predicted promoter (194):
hsa-let-7a-2, hsa-let-7c, hsa-mir-100, hsa-mir-10526, hsa-mir-11401, hsa-mir-1193, hsa-mir-1197, hsa-mir-1200, hsa-mir-12113, hsa-mir-12119, hsa-mir-12123, hsa-mir-12133, hsa-mir-12136, hsa-mir-1249, hsa-mir-125b-1, hsa-mir-125b-2, hsa-mir-1284, hsa-mir-1293, hsa-mir-1296, hsa-mir-1302-8, hsa-mir-133b, hsa-mir-137, hsa-mir-151a, hsa-mir-1537, hsa-mir-15a,
hsa-mir-16-1, hsa-mir-181c, hsa-mir-181d, hsa-mir-1825, hsa-mir-1843, hsa-mir-187, hsa-mir-206, hsa-mir-219a-1, hsa-mir-23b, hsa-mir-24-1, hsa-mir-2682, hsa-mir-26b, hsa-mir-27b, hsa-mir-296, hsa-mir-298, hsa-mir-299, hsa-mir-29b-2, hsa-mir-29c, hsa-mir-3122, hsa-mir-3128, hsa-mir-3133, hsa-mir-3148, hsa-mir-3152, hsa-mir-3155a, hsa-mir-3175,
hsa-mir-3176, hsa-mir-3179-1, hsa-mir-3184, hsa-mir-3193, hsa-mir-320c-2, hsa-mir-323a, hsa-mir-329-1, hsa-mir-329-2, hsa-mir-330, hsa-mir-33b, hsa-mir-3610, hsa-mir-3613, hsa-mir-3614, hsa-mir-3652, hsa-mir-3660, hsa-mir-3675, hsa-mir-3678, hsa-mir-3679, hsa-mir-3680-2, hsa-mir-379, hsa-mir-380, hsa-mir-3926-2, hsa-mir-3927, hsa-mir-3941, hsa-mir-3975,
hsa-mir-411, hsa-mir-4263, hsa-mir-4265, hsa-mir-4268, hsa-mir-4269, hsa-mir-4270, hsa-mir-4276, hsa-mir-4278, hsa-mir-4279, hsa-mir-4284, hsa-mir-4301, hsa-mir-4312, hsa-mir-4317, hsa-mir-4420, hsa-mir-4427, hsa-mir-4451, hsa-mir-4452, hsa-mir-4470, hsa-mir-4477a, hsa-mir-4477b, hsa-mir-4493, hsa-mir-4496, hsa-mir-4502, hsa-mir-4505, hsa-mir-4511,
hsa-mir-4518, hsa-mir-4522, hsa-mir-4530, hsa-mir-4535, hsa-mir-4632, hsa-mir-4645, hsa-mir-4650-1, hsa-mir-4652, hsa-mir-4659b, hsa-mir-4660, hsa-mir-4676, hsa-mir-4693, hsa-mir-4708, hsa-mir-4733, hsa-mir-4737, hsa-mir-4741, hsa-mir-4756, hsa-mir-4757, hsa-mir-4760, hsa-mir-4776-2, hsa-mir-4801, hsa-mir-4803, hsa-mir-486-1, hsa-mir-489, hsa-mir-494,
hsa-mir-495, hsa-mir-4999, hsa-mir-5006, hsa-mir-5186, hsa-mir-5188, hsa-mir-543, hsa-mir-548a-2, hsa-mir-548ax, hsa-mir-548bb, hsa-mir-548g, hsa-mir-548h-2, hsa-mir-548h-5, hsa-mir-548j, hsa-mir-548o, hsa-mir-548q, hsa-mir-548s, hsa-mir-550b-1, hsa-mir-554, hsa-mir-5587, hsa-mir-5684, hsa-mir-5692b, hsa-mir-5696, hsa-mir-5700, hsa-mir-5705, hsa-mir-576,
hsa-mir-603, hsa-mir-6077, hsa-mir-6081, hsa-mir-612, hsa-mir-613, hsa-mir-6132, hsa-mir-621, hsa-mir-630, hsa-mir-635, hsa-mir-640, hsa-mir-6512, hsa-mir-653, hsa-mir-661, hsa-mir-6722, hsa-mir-6728, hsa-mir-6731, hsa-mir-6771, hsa-mir-6775, hsa-mir-6777, hsa-mir-6796, hsa-mir-6797, hsa-mir-6847, hsa-mir-6860, hsa-mir-6887, hsa-mir-6891,
hsa-mir-7109, hsa-mir-758, hsa-mir-7702, hsa-mir-7846, hsa-mir-7848, hsa-mir-7850, hsa-mir-7973-2, hsa-mir-802, hsa-mir-8052, hsa-mir-8065, hsa-mir-8071-1, hsa-mir-8072, hsa-mir-8079, hsa-mir-8084, hsa-mir-8089, hsa-mir-943, hsa-mir-944, hsa-mir-9986, hsa-mir-99a

Level 2: binding at a promoter supported by high-throughput data (34):
hsa-mir-616, hsa-mir-4642, hsa-mir-423, hsa-mir-1909, hsa-mir-8082, hsa-mir-3677, hsa-mir-4506, hsa-mir-4435-2, hsa-mir-3651, hsa-mir-940, hsa-mir-544b, hsa-mir-1322, hsa-mir-1243, hsa-mir-29b-1, hsa-mir-33a, hsa-mir-6885, hsa-mir-6758, hsa-mir-4485, hsa-mir-4646, hsa-mir-1303, hsa-mir-6866, hsa-mir-29a, hsa-mir-2278, hsa-mir-6892, hsa-mir-3910-2,
hsa-mir-21, hsa-mir-3134, hsa-mir-3162, hsa-mir-6790, hsa-let-7g, hsa-mir-4782, hsa-mir-4738, hsa-mir-6875, hsa-mir-4435-1
